Organism: Caenorhabditis elegans
Source: Alliance of Genome Resources disease annotations
Evidence codes: IEA electronic annotation

Associated genes (1):
- dyf-2 (WD repeat-containing protein dyf-2): implicated via orthology, IEA based on WDR19 (Hsa)

Disease: asphyxiating thoracic dystrophy 5
An asphyxiating thoracic dystrophy that has material basis in homozygous mutation in the WDR19 gene on chromosome 4p14.
Identifier: DOID:0110089
Synonyms: ATD5; short-rib thoracic dysplasia 5 with or without polydactyly; SRTD5
Parent terms: is a asphyxiating thoracic dystrophy; is a autosomal recessive disease; is a respiratory failure
